Organism: Gallus gallus
Source: Gene Ontology annotations
Aspect: biological process
Evidence codes: IEA electronic annotation

Genes annotated directly (1):
- SLC30A2 (solute carrier family 30 member 2): involved in, IEA

GO term: zinc ion import into mitochondrion
The directed import of zinc(2+) from the cytosol, across an organelle membrane, into a mitochondrion.
Identifier: GO:0140917
Parent terms: is a zinc ion import into organelle
